Organism: Homo sapiens
Source: Enrichr library PFOCR Pathways 2023
Set type: genes read from a pathway figure of a published paper
Resource: https://pfocr.wikipathways.org/

Genes (15):
ANGPT2, ATF3, CCL3, CXCL1, CXCL12, CXCL2, EGR1, FN1, FOS, JUNB, LGALS3, MGP, PLAU, SIGIRR, SREBF1

Gene set: PMC6447179 F9
Study: PMC6447179
